Organism: Homo sapiens
Source: DisGeNET, all sources
Class: Disease or Syndrome

Score below 0.1, mostly text-mined (19):
- ANPEP (alanyl aminopeptidase, membrane)
- CDSN (corneodesmosin)
- TP53 (tumor protein p53)
- VTN (vitronectin)
- EGFR (epidermal growth factor receptor)
- HNRNPA1 (heterogeneous nuclear ribonucleoprotein A1)
- IFNA1 (interferon alpha 1)
- IFNA13 (interferon alpha 13)
- IL6 (interleukin 6)
- CXCL8 (C-X-C motif chemokine ligand 8)
- LTBR (lymphotoxin beta receptor)
- STAT3 (signal transducer and activator of transcription 3)
- ADAM17 (ADAM metallopeptidase domain 17)
- VCAM1 (vascular cell adhesion molecule 1)
- IL22 (interleukin 22)
- TRAT1 (T cell receptor associated transmembrane adaptor 1)
- MIR221 (microRNA 221)
- HNRNPA1P10 (heterogeneous nuclear ribonucleoprotein A1 pseudogene 10)
- OCLN (occludin)

Disease: Epidemic diarrhea
UMLS: C0277527
